attention deficit hyperactivity disorder
Rattus norvegicus, Alliance of Genome Resources disease annotations

A specific developmental disorder that is characterized by co-existence of attentional problems and hyperactivity, with each behavior occurring infrequently alone and symptoms starting before seven years of age.

Identifier: DOID:1094
Synonyms: ADHD; attention deficit disorder; attention deficit disorders; attention deficit disorder with hyperactivity; attention deficit hyperactivity disorders; hyperactivity of childhood
Parent terms: is a Attention Deficit and Disruptive Behavior Disorders
Evidence codes: IEA electronic annotation; IEP expression pattern; IMP mutant phenotype

Associated genes (65):
- Tacr1 (tachykinin receptor 1): implicated via orthology, IEA based on Tacr1 (Mmu)
- Atxn7 (ataxin 7): implicated via orthology, IEA based on Atxn7 (Mmu)
- Vps4a (vacuolar protein sorting 4 homolog A): implicated via orthology, IEA based on Vps4 (Dme)
- Caly (calcyon neuron-specific vesicular protein): implicated via orthology, IEA based on CALY (Hsa) | marker, IEP PMID:19690230
- Fbxo32 (F-box protein 32): implicated via orthology, IEA based on CG11658 (Dme)
- Bace1 (beta-secretase 1): implicated via orthology, IEA based on BACE1 (Hsa)
- Tph2 (tryptophan hydroxylase 2): implicated via orthology, IEA based on TPH2 (Hsa)
- Adgrl2 (adhesion G protein-coupled receptor L2): implicated via orthology, IEA based on Cirl (Dme)
- Adra2a (adrenoceptor alpha 2A): implicated via orthology, IEA based on ADRA2A (Hsa)
- Mef2a (myocyte enhancer factor 2a): implicated via orthology, IEA based on Mef2 (Dme)
- Cdh2 (cadherin 2): implicated via orthology, IEA based on CDH2 (Hsa), Cdh2 (Mmu)
- Slc6a2 (solute carrier family 6 member 2): implicated via orthology, IEA based on DAT (Dme)
- Drd5 (dopamine receptor D5): implicated via orthology, IEA based on DRD5 (Hsa)
- Grin3a (glutamate ionotropic receptor NMDA type subunit 3A): marker, IEP PMID:26048425
- Mir96 (microRNA 96): implicated via orthology, IEA based on MIR96 (Hsa)
- Lgals3 (galectin 3): marker, IEP PMID:20557304
- Thrb (thyroid hormone receptor beta): implicated via orthology, IEA based on THRB (Hsa), Thrb (Mmu)
- Gnb5 (G protein subunit beta 5): implicated via orthology, IEA based on GNB5 (Hsa)
- Git1 (GIT ArfGAP 1): implicated via orthology, IEA based on GIT1 (Hsa), Git1 (Mmu)
- Mef2d (myocyte enhancer factor 2D): implicated via orthology, IEA based on Mef2 (Dme)
- Htr1b (5-hydroxytryptamine receptor 1B): implicated via orthology, IEA based on HTR1B (Hsa)
- Ptchd1 (patched domain containing 1): implicated via orthology, IEA based on Ptchd1 (Mmu)
- Adgre4 (adhesion G protein-coupled receptor E4): implicated via orthology, IEA based on Cirl (Dme)
- App (amyloid beta precursor protein): implicated via orthology, IEA based on APP (Hsa)
- Hmgcr (3-hydroxy-3-methylglutaryl-CoA reductase): implicated via orthology, IEA based on HMGCR (Hsa)
- Acp1 (acid phosphatase 1): implicated via orthology, IEA based on ACP1 (Hsa)
- Ust (uronyl-2-sulfotransferase): implicated via orthology, IEA based on UST (Hsa)
- Bdnf (brain-derived neurotrophic factor): marker, IEP PMID:25061595
- Cry1 (cryptochrome circadian regulator 1): implicated via orthology, IEA based on Cry1 (Mmu)
- Grin2b (glutamate ionotropic receptor NMDA type subunit 2B): marker, IEP PMID:22777493 | implicated, IMP PMID:18571865
- Snap25 (synaptosome associated protein 25): implicated via orthology, IEA based on Snap25 (Mmu)
- Adgre1 (adhesion G protein-coupled receptor E1): implicated via orthology, IEA based on Cirl (Dme)
- Dcdc2a (doublecortin domain containing 2a): implicated via orthology, IEA based on DCDC2 (Hsa)
- Mthfr (methylenetetrahydrofolate reductase): implicated via orthology, IEA based on MTHFR (Hsa)
- Comt (catechol-O-methyltransferase): implicated via orthology, IEA based on COMT (Hsa)
- Vps4b (vacuolar protein sorting 4 homolog B): implicated via orthology, IEA based on Vps4 (Dme)
- Nf1 (neurofibromin 1): implicated via orthology, IEA based on Nf1 (Dme)
- Mef2c (myocyte enhancer factor 2C): implicated via orthology, IEA based on Mef2 (Dme)
- Per1 (period circadian regulator 1): implicated via orthology, IEA based on Per1 (Mmu), per1b (Dre)
- Trappc9 (trafficking protein particle complex subunit 9): implicated via orthology, IEA based on brun (Dme)
- Thrsp (thyroid hormone responsive): implicated via orthology, IEA based on Thrsp (Mmu)
- Cdk5r1 (cyclin-dependent kinase 5 regulatory subunit 1): implicated via orthology, IEA based on Cdk5r1 (Mmu)
- Adgrl1 (adhesion G protein-coupled receptor L1): implicated via orthology, IEA based on Cirl (Dme)
- Mef2b (myocyte enhancer factor 2B): implicated via orthology, IEA based on Mef2 (Dme)
- Ar (androgen receptor): implicated via orthology, IEA based on AR (Hsa)
- Slc6a3 (solute carrier family 6 member 3): implicated via orthology, IEA based on DAT (Dme), SLC6A3 (Hsa), Slc6a3 (Mmu)
- Dbh (dopamine beta-hydroxylase): implicated via orthology, IEA based on DBH (Hsa)
- Csnk1d (casein kinase 1, delta): implicated via orthology, IEA based on Csnk1d (Mmu)
- Tph1 (tryptophan hydroxylase 1): implicated via orthology, IEA based on TPH1 (Hsa)
- Fbxo25 (F-box protein 25): implicated via orthology, IEA based on CG11658 (Dme)
- Nr3c1 (nuclear receptor subfamily 3, group C, member 1): marker, IEP PMID:26820676
- Adgrl4 (adhesion G protein-coupled receptor L4): implicated via orthology, IEA based on Cirl (Dme)
- Baiap2 (BAR/IMD domain containing adaptor protein 2): implicated via orthology, IEA based on BAIAP2 (Hsa)
- Brinp1 (BMP/retinoic acid inducible neural specific 1): implicated via orthology, IEA based on Brinp1 (Mmu)
- Chrnb2 (cholinergic receptor nicotinic beta 2 subunit): implicated via orthology, IEA based on Chrnb2 (Mmu)
- Foxp2 (forkhead box P2): implicated via orthology, IEA based on FOXP2 (Hsa)
- Drd4 (dopamine receptor D4): marker, IEP PMID:17395336 | implicated via orthology, IEA based on DRD4 (Hsa) | marker via orthology, IEA based on DRD4 (Hsa)
- Slc6a4 (solute carrier family 6 member 4): implicated via orthology, IEA based on SLC6A4 (Hsa)
- Grm8 (glutamate metabotropic receptor 8): implicated via orthology, IEA based on GRM8 (Hsa)
- Dock3 (dedicator of cyto-kinesis 3): implicated via orthology, IEA based on DOCK3 (Hsa)
- Adgrl3 (adhesion G protein-coupled receptor L3): implicated via orthology, IEA based on Adgrl3 (Mmu), Cirl (Dme)
- Ntrk2 (neurotrophic receptor tyrosine kinase 2): marker, IEP PMID:25061595
- Vegfa (vascular endothelial growth factor A): marker, IEP PMID:15178644
- Adgre5 (adhesion G protein-coupled receptor E5): implicated via orthology, IEA based on Cirl (Dme)
- Mmp9 (matrix metallopeptidase 9): marker via orthology, IEA based on MMP9 (Hsa)
